Organism: Drosophila melanogaster
Source: Gene Ontology annotations
Aspect: molecular function
Evidence codes: IDA direct assay; NAS non-traceable author statement

Complexes and other annotated entities (2):
- Cyclin-dependent protein kinase-activating kinase complex: enables, IDA PMID:11447116
- General transcription factor TFIIH complex: enables, NAS PMID:29664212

Further genes annotated to more specific terms (13):
Cdk1 Cdk2 Cdk12 CG6800 Cdk5 CG7236 Cdk8 Cdc2rk Cdk7 Pitslre Cdk9 Eip63E Cdk4

GO term: cyclin-dependent protein kinase activity
Cyclin-dependent catalysis of the phosphorylation of an amino acid residue in a protein, usually according to the reaction: a protein + ATP = a phosphoprotein + ADP.
Identifier: GO:0097472
Parent terms: is a protein kinase activity
Child terms with annotated genes: cyclin-dependent protein serine/threonine kinase activity (13)
